Organism: Caenorhabditis elegans
Source: Alliance of Genome Resources disease annotations
Evidence codes: IEA electronic annotation

Associated genes (45):
- asic-1 (Degenerin-like protein asic-1): marker via orthology, IEA based on Scnn1a (Rno), Scnn1b (Rno), Scnn1g (Rno)
- asic-2 (Degenerin-like protein asic-2): marker via orthology, IEA based on Scnn1a (Rno), Scnn1b (Rno), Scnn1g (Rno)
- C27A7.3 (Ectonucleotide pyrophosphatase/phosphodiesterase C27A7.1;Ectonucleotide pyrophosphatase/phosphodiesterase C27A7.3): implicated via orthology, IEA based on Enpp1 (Mmu)
- cnp-2 (Calcineurin-interacting protein 2): marker via orthology, IEA based on Muc1 (Rno)
- cpl-1 (Cathepsin L-like): marker via orthology, IEA based on Ctsl (Rno)
- cpr-1 (Gut-specific cysteine proteinase): marker via orthology, IEA based on Ctsb (Rno)
- cpr-2 (Peptidase C1A papain C-terminal domain-containing protein): marker via orthology, IEA based on Ctsb (Rno)
- cpr-3 (Cathepsin B-like cysteine proteinase 3): marker via orthology, IEA based on Ctsb (Rno)
- cpr-4 (Cathepsin B-like cysteine proteinase 4): marker via orthology, IEA based on Ctsb (Rno)
- cpr-5 (Cathepsin B-like cysteine proteinase 5): marker via orthology, IEA based on Ctsb (Rno)
- cpr-6 (Cathepsin B-like cysteine proteinase 6): marker via orthology, IEA based on Ctsb (Rno)
- cpr-8 (Peptidase C1A papain C-terminal domain-containing protein): marker via orthology, IEA based on Ctsb (Rno)
- cpr-9 (Peptidase C1A papain C-terminal domain-containing protein): marker via orthology, IEA based on Ctsb (Rno)
- ctl-1 (Catalase-2): marker via orthology, IEA based on Cat (Rno)
- ctl-2 (Peroxisomal catalase 1): marker via orthology, IEA based on Cat (Rno)
- ctl-3 (Catalase): marker via orthology, IEA based on Cat (Rno)
- deg-1 (Degenerin deg-1): marker via orthology, IEA based on Scnn1a (Rno), Scnn1b (Rno), Scnn1g (Rno)
- del-1 (Amiloride-sensitive sodium channel subunit alpha;Degenerin del-1): marker via orthology, IEA based on Scnn1a (Rno), Scnn1b (Rno), Scnn1g (Rno)
- del-4 (Amiloride-sensitive sodium channel): marker via orthology, IEA based on Scnn1a (Rno), Scnn1b (Rno), Scnn1g (Rno)
- dre-1 (F-box domain-containing protein;F-box protein dre-1): implicated via orthology, IEA based on Fbxo11 (Mmu)
- efl-1 (E2F/DP family winged-helix DNA-binding domain-containing protein): implicated via orthology, IEA based on E2f4 (Mmu)
- egl-15 (Myoblast growth factor receptor egl-15;receptor protein-tyrosine kinase): implicated via orthology, IEA based on Fgfr1 (Mmu)
- egl-43 (Zinc finger protein egl-43): implicated via orthology, IEA based on Mecom (Mmu)
- enpp-1 (Ectonucleotide pyrophosphatase/phosphodiesterase C27A7.1;NUC domain-containing protein): implicated via orthology, IEA based on Enpp1 (Mmu)
- eya-1 (Protein phosphatase eya-1): implicated via orthology, IEA based on Eya4 (Mmu)
- F32H5.1 (Peptidase C1A papain C-terminal domain-containing protein): marker via orthology, IEA based on Ctsb (Rno)
- fbxo-11.2 (UBR-type domain-containing protein): implicated via orthology, IEA based on Fbxo11 (Mmu)
- ifc-1 (Intermediate filament protein ifc-1): implicated via orthology, IEA based on Lmna (Mmu)
- K09E4.4 (Alpha-N-acetylglucosaminidase): implicated via orthology, IEA based on Naglu (Mmu)
- lmn-1 (Lamin-1): implicated via orthology, IEA based on Lmna (Mmu)
- mec-10 (Degenerin mec-10): marker via orthology, IEA based on Scnn1a (Rno), Scnn1b (Rno), Scnn1g (Rno)
- mec-4 (Degenerin mec-4): marker via orthology, IEA based on Scnn1a (Rno), Scnn1b (Rno), Scnn1g (Rno)
- mls-1 (T-box transcription factor mls-1): implicated via orthology, IEA based on Tbx1 (Mmu)
- nep-2 (Neprilysin-2): implicated via orthology, IEA based on Phex (Mmu)
- nfm-1 (FERM domain-containing protein): implicated via orthology, IEA based on Nf2 (Mmu)
- nish-1 (PX domain-containing protein): implicated via orthology, IEA based on Nisch (Mmu)
- rpl-38 (Large ribosomal subunit protein eL38): implicated via orthology, IEA based on Rpl38 (Mmu)
- tbx-9 (T-box transcription factor tbx-9): implicated via orthology, IEA based on Tbx1 (Mmu)
- unc-105 (Degenerin-like protein unc-105): marker via orthology, IEA based on Scnn1a (Rno), Scnn1b (Rno), Scnn1g (Rno)
- unc-8 (Degenerin unc-8): marker via orthology, IEA based on Scnn1a (Rno), Scnn1b (Rno), Scnn1g (Rno)
- ver-1 (Protein ver-1): marker via orthology, IEA based on Flt1 (Rno), Kdr (Rno)
- ver-3 (Tyrosine-protein kinase receptor ver-3): marker via orthology, IEA based on Flt1 (Rno), Kdr (Rno)
- ver-4 (Tyrosine-protein kinase receptor ver-4): marker via orthology, IEA based on Flt1 (Rno), Kdr (Rno)
- W07B8.4 (Peptidase C1A papain C-terminal domain-containing protein): marker via orthology, IEA based on Ctsb (Rno)
- Y113G7B.15 (Pept_C1 domain-containing protein): marker via orthology, IEA based on Ctsk (Rno)

Disease: otitis media
A otitis which involves inflammation of the middle ear.
Identifier: DOID:10754
Synonyms: A2ML1-RELATED CONDITION; COME/ROM; Middle Ear Inflammation; OMS
Parent terms: is a middle ear disease; is a Otitis
